# para-aminobenzoyl-glutamate hydrolase activity

Organism: Dictyostelium discoideum
Source: Gene Ontology annotations
Aspect: molecular function
Evidence codes: IBA biological aspect of ancestor

Catalysis of the reaction: para-aminobenzoyl-glutamate + H2O = para-aminobenzoate + L-glutamate.

Genes annotated directly (1):
- DDB_G0280767 (hypothetical protein): enables, IBA

Identifier: GO:0071713
Parent terms: is a hydrolase activity, acting on carbon-nitrogen (but not peptide) bonds, in linear amides
